Organism: Homo sapiens
Source: SignatureDB (Staudt laboratory)

Genes (301):
LMTK1, ABCD1, ABCG1, ACRBP, ACSF2, ACYP2, ADAM28, ADAMTS6, ADAP2, ADARB1, ADM, AHI1, PALM2AKAP2, ALDH5A1, ANK1, ANKRA2, ANKRD19P, ANO7, APOBEC3G, APOBEC3H, AQP10, ATF7IP2, ATP5MG, ATP6V1C2, B3GALT4, BAZ2B, BFSP2, MPC1, BTF3, BTG2, C11orf21, JHY, C12orf42, LYRM9, NDUFAF8, C1RL, LKAAEAR1, C2CD4C, KANSL1L, C2orf81, TCAIM, IGIP, C6orf163, TRIQK, C9orf57, CA11, GOLM2, CCDC102A, DNAAF19, CCDC85C, CCNB2, CCRL2, CD19, CD300A, CD38, CDK14, CDRT4, TMEM121B, CELSR1, CEP68, CHL1, CLMN, CNTN1, COL4A5, CPS1, CRIP3, CRYBB2P1, CRYM, CTHRC1, CTNNBIP1, CXCR3, CYP2B6, CYP2C8, CYP2E1, CYTH4, DDR1, DEF8, DHTKD1, DLGAP4, DMXL1, DOK3, EEF1A1, EGR1, EGR2, EGR3, AGO4, EIF4G2, ERP44, EYA2, FA2H, FABP3, FAM114A1, PABIR3, FAM167A, BRINP3, FBLN1, FCGR2B, FCHO2, FER1L4, FLJ30064, FLJ38379, FMO4, FMO5, FOXA2, GAB1, GDF11, GP1BB, GPER1, GPRC5C, GUCY1B2, H3-3A, HCST, HDAC5, MROH2A, HERC2P4, HFE, HGSNAT, PLAAT5, HTR2B, ICAM4, ID1, ID3, IGF2, IGKC, IGSF3, IL1RN, ITGAD, ITGB7, KIAA0930, BTBD8, ATOSA, CEP126, KIF5A, KLHDC1, KLHL3, KLRF1, LARGE1, LAX1, LCK, LGSN, LOC100128164, LOC100128288, LOC100131096, LOC100131289, LOC100190986, LOC100286895, LOC100506748, LOC149134, LOC284232, LOC401320, LOC641467, LOC729409, LRRC27, LRRC37A4P, LRRC56, LY86, MAGED1, MAP3K1, MAP3K12, MCF2L, MCTP2, MDH1B, MECP2, TMT1A, MLLT6, MTARC1, MSR1, MIR600HG, NEAT1, NEK7, NIPAL2, NIPSNAP3A, NLRC3, NPIPB3, NR4A1, NTNG1, NUCB2, NUDCD2, OAZ1, OLFM4, ORAI3, OSBPL5, OSBPL7, OTUD1, P2RY14, PAK6, PAQR8, PARVG, PAX4, PCDHB14, PCDHGA12, PDE4DIP, PDGFRB, PDPN, PECAM1, CPQ, PHTF1, PIGZ, PITPNM2, PKD1L1, PLA2G3, PLCXD1, PNMA2, POLD4, POTEF, PRICKLE1, PRKCB, PRRG4, PSD3, HACD4, RAB3B, RAB40B, RALGPS1, RALGPS2, RAPGEF2, RASGRP2, RCSD1, REEP3, RFT1, RHO, RNASE4, RNASE6, RNU12-2P, RPL13A, RPL14, RPL18, RPL19, RPL23, RPL26, RPL28, RPL35, RPL36A, RPL41, RPL7A, RPLP1, RPS11, RPS14, RPS2, RPS20, RPS25, RPS27, RPS28, RPS7, RPS8, SAMD7, SATB1, SBF2, SERINC2, SESN1, SH3BP5, SH3KBP1, SH3PXD2A, SIGLEC6, SLC16A4, SLC22A15, SLC26A11, SLC2A11, SLC2A6, SLC6A19, SNX29, SPEF2, SPON2, SRI, SSBP2, SSTR4, DENND2B, STAP1, STMN3, STOX1, STOX2, SUSD3, SYNGR2, SYNPO, TBC1D10C, TET1, SPMAP2, TMEM87B, TNFRSF17, TNRC6B, TP53INP1, TRAF3IP3, TRMT1L, TRPM5, TRPV1, TTC3, TTYH3, TXK, USP33, VIM, WDR1, XKR6, ZBTB38, ZFP14, ZFP41, ZMYM1, ZMYND8, ZNF185, ZNF280D, ZNF362, ZNF440, ZNF487

Set: MYD88 ALL DOWN
